Organism: Homo sapiens
Source: Gene Ontology annotations
Aspect: biological process
Evidence codes: IBA biological aspect of ancestor; IDA direct assay; IEA electronic annotation; IMP mutant phenotype

Genes annotated directly (3):
- LTF (lactotransferrin): involved in, IDA PMID:12037568
- MUC5B (mucin 5B, oligomeric mucus/gel-forming): acts upstream of or within, IDA PMID:28117832
- BPIFA1 (BPI fold containing family A member 1): involved in, IMP PMID:23499554; IBA; IEA

GO term: negative regulation of single-species biofilm formation in or on host organism
Any process that stops, prevents or reduces the frequency, rate or extent of single-species biofilm formation in or on host organism.
Identifier: GO:1900229
Synonyms: down regulation of single-species biofilm formation in or on host organism; down-regulation of single-species biofilm formation in or on host organism; downregulation of single-species biofilm formation in or on host organism
Parent terms: is a negative regulation of single-species biofilm formation; is a regulation of single-species biofilm formation in or on host organism
Regulates: negatively regulates single-species biofilm formation in or on host organism
